Organism: Homo sapiens
Source: DisGeNET, all sources
Class: Disease or Syndrome

Score 0.3 or more (2):
- CYP27B1 (cytochrome P450 family 27 subfamily B member 1)
- CYP2R1 (cytochrome P450 family 2 subfamily R member 1)

Score below 0.1, mostly text-mined (4):
- PTH (parathyroid hormone)
- CYP2B6 (cytochrome P450 family 2 subfamily B member 6)
- CYP27A1 (cytochrome P450 family 27 subfamily A member 1)
- FDX1 (ferredoxin 1)

Disease: Vitamin D-dependent rickets, type 1
UMLS: C0268689
